Goblet-Cell Related Mucus Secretion in Asthma
Homo sapiens, Enrichr library Elsevier Pathway Collection

Set type: genes taking part in a curated pathway
Resource: http://www.transgene.ru/disease-pathways/

Genes (49):
TRADD, FOXA2, LPO, SLC26A4, TGFA, PTGER2, ERN2, SOCS1, DENND1B, TYK2, HIF1A, STAT3, MAP3K7, MAPK1, GRB2, IL4, NFKBIA, EGF, MAP3K14, TNFRSF1A, RAB35, TNFRSF1B, TRAF2, PEBP1, AQP1,
CLCA1, IL1B, STAT6, TNF, AGR2, MAP2K2, JAK1, SP1, IL4R, IL13, SOS1, IL13RA1, PTGS2, RAF1, PDPK1, EGFR, MUC5AC, JAK2, IL13RA2, SHC1, ALOX15, ANO1, MAP2K1, IL9
